Organism: Homo sapiens
Source: Gene Ontology annotations
Aspect: biological process
Evidence codes: IDA direct assay; IEA electronic annotation; ISS sequence or structural similarity

Genes annotated directly (2):
- CD81 (CD81 molecule): involved in, ISS; IEA
- KARS1 (lysyl-tRNA synthetase 1): involved in, IDA (occurs in macrophage) PMID:15851690

Further genes annotated to more specific terms (5):
BTK, CCR7, HLA-E, PARK7, ZP3

GO term: positive regulation of inflammatory response to antigenic stimulus
Any process that activates or increases the frequency, rate, or extent of an inflammatory response to an antigenic stimulus.
Identifier: GO:0002863
Synonyms: up regulation of inflammatory response to antigenic stimulus; up-regulation of inflammatory response to antigenic stimulus; upregulation of inflammatory response to antigenic stimulus
Parent terms: is a regulation of inflammatory response to antigenic stimulus; is a positive regulation of inflammatory response; is a positive regulation of immune response
Regulates: positively regulates inflammatory response to antigenic stimulus
Child terms with annotated genes: positive regulation of acute inflammatory response to antigenic stimulus (5)
